Organism: Drosophila melanogaster
Source: Gene Ontology annotations
Aspect: cellular component
Further genes annotated only to more specific terms: 314
Evidence codes: EXP inferred from experiment; HDA high-throughput direct assay; IBA biological aspect of ancestor; IC inferred by curator; IDA direct assay; IEA electronic annotation; IGI genetic interaction; IMP mutant phenotype; IPI physical interaction; ISA sequence alignment; ISM sequence model; ISS sequence or structural similarity; NAS non-traceable author statement; TAS traceable author statement

Genes annotated directly (296):
- Acat1 (Acetyl-CoA acetyltransferase 1): is active in, IBA | located in, HDA PMID:19317464; IEA; ISM PMID:22758915
- Ak2: is active in, IBA | located in, HDA PMID:16212416
- Ak3: located in, HDA PMID:16212416; IEA
- AlaRS-m: located in, TAS PMID:26761199; IEA
- Aldh: is active in, IBA | located in, HDA PMID:16212416; HDA PMID:19317464; IDA PMID:8353517
- aralar1: located in, HDA PMID:19317464
- ArgRS-m: is active in, IBA | located in, IDA PMID:16849596; TAS PMID:26761199
- AsnRS-m: is active in, IBA | located in, TAS PMID:26761199; ISS
- AspRS-m (Aspartyl-tRNA synthetase, mitochondrial): is active in, IBA | located in, TAS PMID:26761199
- asrij: is active in, IDA PMID:34295888
- ATPsynB: located in, HDA PMID:19317464; IEA
- ATPsynbeta (ATP synthase, beta subunit): located in, HDA PMID:16212416; HDA PMID:19317464; HDA PMID:25294944; IEA
- ATPsynCF6: located in, HDA PMID:19317464; IEA
- ATPsynD: located in, HDA PMID:16212416; HDA PMID:19317464; IEA
- ATPsyndelta: located in, HDA PMID:16212416; IEA
- ATPsynF: located in, HDA PMID:19317464
- ATPsyngamma: located in, HDA PMID:19317464; IEA
- ATPsynO: is active in, IBA | located in, HDA PMID:16212416; HDA PMID:19317464; IEA
- bb8: is active in, IBA | located in, IDA PMID:27529784
- bcn92 (bcn92): is active in, IBA | located in, IDA PMID:29491838; IEA
- Bcs1: is active in, IDA PMID:34274978
- blw: located in, HDA PMID:16212416; HDA PMID:19317464; IDA PMID:31076285; IEA
- bonsai (bonsai): located in, IDA PMID:14651932; IEA
- bor: is active in, IBA | located in, HDA PMID:19317464
- bsf: is active in, IBA | located in, HDA PMID:19317464; IDA PMID:22022283; IDA PMID:26176594; IEA
- Buffy: is active in, IDA PMID:12853472
- CAHbeta: located in, IDA PMID:20659325
- Ccdc56: is active in, IDA PMID:22610097
- CG10700: located in, ISS PMID:15764604
- CG11267: is active in, IBA | located in, HDA PMID:19317464; IEA
- CG11722: is active in, IDA PMID:34386730; IBA
- CG12118: is active in, IBA | located in, HDA PMID:26896675
- CG13392: is active in, IDA PMID:34386730; IBA
- CG14740: located in, IDA PMID:37872135
- CG15093 (uncharacterized protein): is active in, IBA | located in, HDA PMID:16212416; IEA
- CG15390: is active in, IGI with UniProtKB:Q7Z6M4 PMID:38322987
- CG1544: located in, NAS PMID:37272588; ISS; IEA
- CG1640: located in, HDA PMID:25294944
- CG16935: is active in, IBA | located in, IDA PMID:37653044; ISS; IEA
- CG17139 (uncharacterized protein): located in, IDA PMID:15886041
- CG17140: located in, IDA PMID:15886041
- CG17221 (uncharacterized protein): is active in, IBA; ISS PMID:37884807 | located in, IEA
- CG1907: located in, HDA PMID:16212416
- CG33791: is active in, IBA | located in, NAS PMID:37272588; IEA
- CG3566: located in, HDA PMID:19317464
- CG3626: is active in, IBA | located in, NAS PMID:38741935
- CG3776: is active in, IBA | located in, IDA PMID:17244544
- CG3902: is active in, IBA | located in, HDA PMID:16212416; HDA PMID:19317464; HDA PMID:25294944
- CG4042: is active in, IDA PMID:34386730
- CG4598: is active in, IBA | located in, HDA PMID:19317464
- CG4627: is active in, IDA PMID:34386730; IBA | located in, ISS
- CG4679: is active in, IBA | located in, HDA PMID:19317464; IEA; ISS
- CG4957: is active in, ISS; IBA | located in, IEA
- CG5214 (uncharacterized protein): is active in, IBA | located in, NAS PMID:37272588; ISS; IEA
- CG5504: is active in, IBA | located in, IDA PMID:12783860; IDA PMID:9585178; IEA; ISS PMID:9585178
- CG5569 (uncharacterized protein): is active in, IDA PMID:34386730 | located in, IEA
- CG7024: located in, NAS PMID:38741935; ISS
- CG7506: is active in, IDA PMID:34386730
- CG7920: is active in, IBA | located in, HDA PMID:19317464
- CG8004 (uncharacterized protein): is active in, IDA PMID:39657051 | located in, IEA
- CIA30: is active in, IDA PMID:34386730; IBA | located in, ISS; IEA
- Clic: located in, EXP PMID:26777142; IEA
- Cmpk: is active in, IDA PMID:14592433
- cn: located in, IDA PMID:4133038; IEA
- COX4: located in, IDA PMID:20833144; IDA PMID:21383842
- COX5A: located in, HDA PMID:16212416; HDA PMID:19317464; IDA PMID:20833144
- COX5B: located in, IDA PMID:20833144
- COX6B: is active in, IBA | located in, IDA PMID:20833144; IEA
- COX7A: located in, HDA PMID:19317464
- COX7B: located in, IDA PMID:26362788
- COX7C: is active in, IBA | located in, IDA PMID:20833144
- COX8 (Cytochrome c oxidase subunit 8): is active in, IBA | located in, IDA PMID:20833144
- cu: is active in, IBA | located in, ISS PMID:31147539
- Cyp1: located in, IMP PMID:30297105
- cype: located in, HDA PMID:19317464; IDA PMID:20833144
- CysRS-m (Cysteinyl-tRNA synthetase, mitochondrial): is active in, IBA | located in, TAS PMID:26761199
- Cyt-b5-r: is active in, IBA | located in, IDA PMID:10899459
- Cyt-c-d: located in, IDA PMID:10896659; IDA PMID:15533997; IDA PMID:16943323; IEA
- Cyt-c-p: located in, IDA PMID:10896659; IDA PMID:15533997; IDA PMID:16943323; IEA
- Cyt-c1: is active in, IBA | located in, HDA PMID:19317464
- dare: is active in, IDA PMID:10498693; IBA | located in, IEA
- Debcl: located in, IDA PMID:17205077
- dib: located in, IDA PMID:14610274; IDA PMID:18367553
- Dic1: is active in, IDA PMID:21130726
- Dic2: is active in, IDA PMID:21130726
- Dic3: is active in, IDA PMID:21130726
- Dic4: is active in, IDA PMID:21130726
- DJ-1alpha (DJ-1alpha): is active in, IBA | located in, IDA PMID:16203113; IEA
- dj-1beta: is active in, IBA | located in, IDA PMID:16203113; IEA
- Dld: is active in, IBA | located in, NAS PMID:37272588; NAS PMID:38741935
- Drp1: is active in, IDA PMID:35867795; IBA | located in, IDA PMID:29249285; IEA
- Echs1: is active in, IBA | located in, HDA PMID:19317464; IDA PMID:40056416
- ECSIT (ECSIT): is active in, IDA PMID:34386730; IBA | located in, ISS; IEA
- Egm: is active in, IDA PMID:34386730; IBA | located in, IDA PMID:16434470; IEA
- EndoG: located in, TAS PMID:25139236; IEA
- Etf-QO: located in, HDA PMID:16212416
- Etfb: is active in, IBA | located in, HDA PMID:16212416
- fbl: is active in, IDA PMID:35504872
- fh: is active in, IMP PMID:17167074; IBA | located in, IEA; ISS
- ft: located in, EXP PMID:25215488; IEA
- Fum1: is active in, IBA | located in, HDA PMID:16212416; HDA PMID:19317464
- Gabat (gamma-aminobutyric acid transaminase): is active in, IBA | located in, HDA PMID:19317464; IDA PMID:24637426
- GatA: is active in, IBA | located in, IDA PMID:16849596; IEA
- Gdap1: located in, ISS PMID:25122658
- Gdh: is active in, IBA | located in, HDA PMID:16212416; HDA PMID:19317464; IDA PMID:4384995; IEA
- GluRS-m: is active in, IBA | located in, TAS PMID:26761199; IEA
- GlyRS (Glycyl-tRNA synthetase): is active in, IBA | located in, IDA PMID:17529987; TAS PMID:26761199; IEA
- Got2: is active in, IBA | located in, HDA PMID:16212416; IDA PMID:3106567
- Gpo1: is active in, IDA PMID:4340553; IBA | located in, HDA PMID:16212416; IC PMID:3147213; IEA
- Gpo2: is active in, IDA PMID:4340553; IBA | located in, ISS; IEA
- grim: located in, IDA PMID:9857177
- Gs1: is active in, IDA PMID:1969491 | located in, HDA PMID:16212416; IDA PMID:7896146; IEA
- GstO2: located in, IDA PMID:24533905
- heix (heixuedian): located in, IDA PMID:22582012
- Hibch: is active in, IBA | located in, IDA PMID:40056416; IEA
- hid: located in, IDA PMID:10220397
- HisRS: is active in, IBA | located in, TAS PMID:26761199
- Hsc20: is active in, IDA PMID:23444034; IBA
- Hsc70-5: is active in, IBA | located in, HDA PMID:19317464
- Hsp60A: located in, HDA PMID:16212416; HDA PMID:19317464; IDA PMID:8904317
- HtrA2: located in, IDA PMID:18259196; IDA PMID:19048081; IEA
- Idh: is active in, IDA PMID:28827794; IBA | located in, HDA PMID:16212416
- Idh3a: is active in, IBA | located in, HDA PMID:16212416; HDA PMID:19317464; NAS PMID:28104670; ISS; 1 more
- Idh3b (Isocitrate dehydrogenase 3b): is active in, IBA | located in, NAS PMID:28104670; IEA
- Idh3g (Isocitrate dehydrogenase (NAD(+)) 3 non-catalytic subunit gamma): is active in, IBA | located in, NAS PMID:28104670; IEA
- IleRS-m: is active in, IBA | located in, TAS PMID:26761199
- iPLA2-VIA: is active in, IBA | located in, IDA PMID:29909971
- isoQC: located in, IDA PMID:17722885; IEA
- Jhe: located in, IDA PMID:17628282
- kdn: located in, HDA PMID:16212416; HDA PMID:19317464
- l(2)37Bb (lethal (2) 37Bb): is active in, IDA PMID:34386730
- larp: located in, EXP PMID:30772175; IEA
- Las: is active in, ISS; IBA | located in, IEA
- Letm1 (Leucine zipper and EF-hand containing transmembrane protein 1): is active in, IBA | located in, IDA PMID:10071211; IDA PMID:20026556
- LeuRS-m: is active in, IBA | located in, TAS PMID:26761199; ISS
- Lon: located in, IDA PMID:20930118; IEA
- Lrpprc2: is active in, IDA PMID:25428350; IBA | located in, IDA PMID:26176594
- LysRS: is active in, IBA | located in, TAS PMID:26761199
- mAcon1: is active in, IBA | located in, HDA PMID:16212416; HDA PMID:19317464; IDA PMID:23637640; IEA
- Mcad: is active in, IBA | located in, HDA PMID:16212416; HDA PMID:19317464; IDA PMID:29563254; IEA
- MCU: located in, HDA PMID:25294944
- Mdh2: is active in, IBA | located in, HDA PMID:16212416; HDA PMID:19317464; IDA PMID:20063412; HDA PMID:25294944
- mEFG1: is active in, IBA | located in, IDA PMID:21364917; IEA
- mEFTu1: is active in, IBA; ISS | located in, HDA PMID:16212416; HDA PMID:19317464; ISS
- MetRS-m: is active in, IBA | located in, TAS PMID:26761199; IEA
- mfrn: located in, IDA PMID:19453295
- Miga: located in, IDA PMID:26711011
- milt: is active in, IBA | located in, IDA PMID:12495622; IDA PMID:16717129; EXP PMID:16887820; IEA
- Mitofilin (mitofilin): located in, HDA PMID:16212416; HDA PMID:19317464; IDA PMID:24998521; IDA PMID:29456190
- mldr: located in, NAS PMID:27131785; IEA
- Mpc1 (Mitochondrial pyruvate carrier): located in, IDA PMID:22628558
- Mpcp2: located in, HDA PMID:19317464
- mRpL12 (mitochondrial ribosomal protein L12): located in, HDA PMID:19317464
- mRpL13: located in, HDA PMID:25294944; ISS; IEA
- mRpL55: located in, IDA PMID:15894314; IEA
- mRpS9: located in, HDA PMID:25294944; IEA
- mt:ATPase6: is active in, IMP PMID:16421301
- mt:tRNA:Ala-TGC: located in, ISM PMID:18957446
- mt:tRNA:Arg-TCG: located in, ISM PMID:18957446
- mt:tRNA:Asp-GTC: located in, ISM PMID:18957446
- mt:tRNA:Cys-GCA: located in, ISM PMID:18957446
- mt:tRNA:Gln-TTG: located in, ISM PMID:18957446
- mt:tRNA:Glu-TTC: located in, ISM PMID:18957446
- mt:tRNA:Gly-TCC: located in, ISM PMID:18957446
- mt:tRNA:His-GTG: located in, ISM PMID:18957446
- mt:tRNA:Ile-GAT: located in, ISM PMID:18957446
- mt:tRNA:Leu-TAA: located in, ISM PMID:18957446
- mt:tRNA:Leu-TAG: located in, ISM PMID:18957446
- mt:tRNA:Lys-CTT: located in, ISM PMID:18957446
- mt:tRNA:Met-CAT: located in, ISM PMID:18957446
- mt:tRNA:N: located in, ISM PMID:18957446
- mt:tRNA:Phe-GAA: located in, ISM PMID:18957446
- mt:tRNA:Pro-TGG: located in, ISM PMID:18957446
- mt:tRNA:Ser-GCT: located in, ISM PMID:18957446
- mt:tRNA:Ser-TGA: located in, ISM PMID:18957446
- mt:tRNA:Trp-TCA: located in, ISM PMID:18957446
- mt:tRNA:Tyr-GTA: located in, ISM PMID:18957446
- mtDNA-helicase: is active in, IBA | located in, IDA PMID:17272269; IEA
- mTerf3: is active in, IBA | located in, EXP PMID:23300484; IEA
- mTerf5: located in, IDA PMID:22784680; IEA
- Mtpalpha: located in, HDA PMID:16212416; HDA PMID:19317464; IEA; ISM PMID:22758915
- MTPAP: is active in, IBA | located in, IDA PMID:27176048; ISS; IEA
- Mtpbeta: located in, HDA PMID:19317464; IEA; ISM PMID:22758915
- mtSSB: located in, IDA PMID:7673145; IEA; ISS
- mTTF: located in, IDA PMID:12626700; EXP PMID:16648357; EXP PMID:24068965; IEA
- mtTFB1: is active in, IDA PMID:22610097 | located in, IDA PMID:15749697; IEA
- mtTFB2: located in, IDA PMID:15060065; IEA
- muc: is active in, IBA | located in, NAS PMID:38741935; ISS
- Nap1: located in, IDA PMID:25228646
- ND-23: located in, HDA PMID:16212416; EXP PMID:28683319; IEA
- ND-24: located in, HDA PMID:16212416; IEA
- ND-30: located in, HDA PMID:16212416; HDA PMID:19317464; IDA PMID:23509070; IEA
- ND-42: located in, HDA PMID:16212416; HDA PMID:19317464; IDA PMID:23509070
- ND-49: located in, HDA PMID:16212416; HDA PMID:19317464
- ND-ACP: is active in, IBA | located in, IEA; ISA PMID:10394906
- ND-B14: located in, HDA PMID:19317464; IEA
- ND-B15: located in, HDA PMID:16212416; IEA
- ND-PDSW (NADH dehydrogenase (ubiquinone) PDSW subunit): located in, HDA PMID:16212416; IEA
- ND-SGDH: located in, HDA PMID:19317464
- NdufV3: located in, IDA PMID:26362788; IEA
- Nna1: located in, IDA PMID:20620870; IEA
- Nubpl: is active in, IDA PMID:34950192; IBA
- Oat: is active in, IBA | located in, IDA PMID:9248043
- Ogdh: is active in, IBA | located in, NAS PMID:37272588; IEA
- Ogg1: located in, ISS PMID:24516391
- Opa1: located in, IDA PMID:24998521; ISS; ISS PMID:18193945
- OSCP1: located in, IDA PMID:24939707
- P32: located in, HDA PMID:16212416; IDA PMID:22384382; IDA PMID:25228646
- P5CDh1: located in, IDA PMID:21168532
- papi: is active in, IDA PMID:27851737 | located in, IEA
- park: located in, IDA PMID:18957282; IDA PMID:20194754; IDA PMID:27906179; IEA
- PCB: is active in, IBA | located in, HDA PMID:19317464
- pdgy (pudgy): is active in, IBA | located in, IDA PMID:22275878
- Pdha: located in, HDA PMID:16212416; HDA PMID:19317464; NAS PMID:38741935
- Pdhb: located in, HDA PMID:16212416; HDA PMID:19317464; IDA PMID:29501567; NAS PMID:38741935
- Pdk: is active in, IBA | located in, NAS PMID:38741935; ISS
- Pdp: is active in, IBA | located in, IDA PMID:16510868; NAS PMID:38741935
- Pgam5: is active in, IBA | located in, ISS PMID:19590015
- Phb1: is active in, IBA | located in, HDA PMID:16212416; HDA PMID:19317464; IEA
- Phb2: is active in, IBA | located in, HDA PMID:16212416; HDA PMID:19317464; IEA
- PheRS-m: is active in, IBA | located in, TAS PMID:26761199; ISS PMID:9662479
- Pink1: is active in, IBA | located in, IDA PMID:19048081; IDA PMID:29456190; IEA
- PNPase: is active in, IDA PMID:31365523; IBA
- PolG1: located in, IDA PMID:10506144; EXP PMID:28318978; EXP PMID:3095323; IEA
- PolG2: located in, IDA PMID:10506144; IPI with PolG1 PMID:9153213; IEA
- PolrMT (RNA polymerase mitochondrial): is active in, ISS | located in, IEA
- porin: located in, HDA PMID:16212416; HDA PMID:19317464; IDA PMID:20949033
- Porin2: located in, IDA PMID:16774740
- prel: is active in, IDA PMID:19855018 | located in, IDA PMID:15700158; IEA
- ProRS-m: is active in, IBA | located in, TAS PMID:26761199
- Prx3: is active in, IBA | located in, IDA PMID:11677042; HDA PMID:19317464; EXP PMID:20869434; IEA
- Prx5 (Peroxiredoxin 5): is active in, IBA | located in, IDA PMID:19128239
- PTPMT1: is active in, IMP PMID:32629421
- puml: located in, IDA PMID:31164391
- retm (real-time): located in, IDA PMID:15700158; IEA
- RFeSP: is active in, IDA PMID:21610726 | located in, HDA PMID:16212416; IEA
- rho-7: located in, IDA PMID:16713954; IDA PMID:19048081
- Rim2: is active in, IBA | located in, IDA PMID:24469456; IEA
- RNaseZ: is active in, IBA | located in, NAS PMID:14715923; IDA PMID:26553808; IEA
- rnh1: is active in, IBA | located in, IDA PMID:30635398
- Roe1: located in, HDA PMID:19317464
- rpr: located in, IDA PMID:12917412
- rswl: is active in, IBA | located in, NAS PMID:27131785; EXP PMID:34199774; IEA
- sad: located in, IDA PMID:14610274; IDA PMID:18367553
- Sarm (Sterile alpha and Armadillo motif): is active in, IBA; ISS PMID:36239430
- scramb1 (scramblase 1): located in, TAS PMID:38878170
- Scsalpha1: is active in, IBA | located in, HDA PMID:19317464; IEA
- ScsbetaA: is active in, IBA | located in, HDA PMID:19317464; IDA PMID:27052834; IEA
- ScsbetaG (Succinyl-coenzyme A synthetase beta subunit, GDP-forming): is active in, HDA PMID:19317464; IBA | located in, IEA
- scu: is active in, IBA | located in, HDA PMID:19317464; NAS PMID:27131785; EXP PMID:34199774; ISS; 1 more
- SdhA (Succinate dehydrogenase, subunit A (flavoprotein)): is active in, IDA PMID:120193; IBA | located in, HDA PMID:16212416
- sea: is active in, IBA | located in, IDA PMID:19654186
- SerRS-m: is active in, IBA | located in, TAS PMID:26761199
- sesB: located in, HDA PMID:19317464; IDA PMID:20009008; IEA
- Sfxn1-3: located in, IDA PMID:30442778; IEA
- Sfxn2: located in, IDA PMID:30442778; IEA
- Shawn: is active in, IBA | located in, IDA PMID:26865615
- shd: located in, IDA PMID:14610274
- shop: is active in, IDA PMID:30158546; IBA | located in, IEA
- sicily: is active in, IDA PMID:34386730; IBA | located in, IDA PMID:23509070
- Sirt2: is active in, IMP PMID:25023514
- Sirt4: located in, IDA PMID:29378963; IDA PMID:29872013; IEA; ISS PMID:10873683
- slgA: is active in, IBA | located in, IDA PMID:8096642
- Slimp: is active in, IBA | located in, IDA PMID:20870726; IEA
- slmo: located in, IMP PMID:14673704; IEA
- sloth1: located in, IDA PMID:36346220; IEA
- sloth2: is active in, IBA | located in, IDA PMID:36346220; IEA
- spartin: located in, IDA PMID:29234670
- Spg7: located in, IDA PMID:29467464; ISS; IEA
- Suv3: is active in, IDA PMID:26152302 | located in, IEA
- Tat: is active in, IDA PMID:1979544
- Taz: located in, IDA PMID:16855048; IEA
- Tcs1: is active in, ISS; IBA | located in, IEA
- TFAM: is active in, IBA | located in, IDA PMID:11554753; HDA PMID:19317464
- ThrRS: located in, TAS PMID:26761199
- Tim8: located in, HDA PMID:19317464
- Tom20: located in, IDA PMID:15304338; HDA PMID:19317464
- Tom40: located in, HDA PMID:19317464
- tomboy40: located in, IDA PMID:15304338
- Trap1: located in, ISS PMID:10652318
- TrpRS-m: is active in, IBA | located in, TAS PMID:26761199; ISS; IEA
- Trxr2 (Thioredoxin reductase 2): is active in, IBA | located in, ISS; IEA; ISM PMID:11158675
- Ttc19: located in, IDA PMID:21278747; IEA
- ttm3: located in, ISS PMID:17435247
- ttm50: located in, IDA PMID:17435247
- tud: located in, IDA PMID:8275857
- TyrRS-m: is active in, IBA | located in, TAS PMID:26761199; ISS
- UQCR-C1: located in, HDA PMID:16212416; HDA PMID:19317464; IEA
- UQCR-C2: is active in, IBA | located in, HDA PMID:16212416; HDA PMID:19317464; IEA
- ValRS-m: located in, TAS PMID:26761199
- vimar: located in, IDA PMID:27716788; IEA
- wfs1: located in, EXP PMID:29357349; IEA
- yip2: is active in, IBA | located in, ISM PMID:22758915
- YME1L: is active in, IDA PMID:26160069 | located in, IEA
- ZnT49B: located in, IDA PMID:26362788
- zuc: is active in, IDA PMID:27851737 | located in, IDA PMID:20966047; IDA PMID:21397848

Genes annotated directly: located in, ISS (114):
14-3-3epsilon 14-3-3zeta Acadvl Acsf2 Afg3l2 Akr1B Aldh7A1 AlkB arg Argk1 Argk2 BckdhA BckdhB Calr CG10194 CG10731 CG11035 CG11050 CG11333 CG11590 CG11811 CG1236 CG13404 CG14130 CG14613
CG1532 CG15912 CG16985 CG16986 CG1983 CG2124 CG2604 CG30010 CG30159 CG31075 CG31548 CG31673 CG32448 CG33178 CG34015 CG34140 CG34148 CG34228 CG3663 CG3961 CG4098 CG42488 CG4611 CG5087 CG5116
CG5167 CG5265 CG5323 CG5327 CG5377 CG5500 CG6028 CG6178 CG6180 CG6567 CG7322 CG8132 CG8187 CG8531 CG8613 CG8768 CG8888 CG9147 CG9231 CG9331 CG9547 CG9886 Coprox Coq5 Coq8
COX6AL CRAT Cyp12a4 Cyp12d1-d Dci Dhrs4 DNAlig3 Dus2 Gapdh2 Hmgcl Hsp83 Marc Mgstl Mpcp1 mRF1 MsrA Naxd NitFhit Nsun2 P5cr P5cr-2 Parp1 Pcd Pepck2 Pfk
Ppat-Dpck Ptpmeg pug Pus1 PyK Reg-2 Rpi scramb2 SelR Septin4 shps Tdh THG Trm1

Genes annotated directly: is active in, IBA | located in, ISS (45):
CG9577, CG5793, CG5188, CG13601, CG43999, CG4592, wal, mRRF1, Sirup, CG4594, ACC, mEFTu2, CG8993, Nurf-38, CG10628, CG11095, CG3420, awd, CG31008, CG15035, Lipt1, CG5989, Gcat, CG4610, CG10877,
CG43346, CG12170, CG43998, mIF3, D2hgdh, Naxe, CG8026, L2HGDH, CG9581, CG13018, pr, HemK1, Acsf3, Kyat, l(2)k09022, CG7550, CG12848, CG31381, CG13295, GLS

Genes annotated directly: is active in, IBA (153):
140up, Alas, Alr, Amacr, Arc42, Arglu1, ATPsynE, ATPsynG, ATPsynGL, CatB, Ccdc58, CG10214, CG10748, CG10749, CG11825, CG11882, CG12355, CG12479, CG1271, CG12935, CG13334, CG13390, CG13564, CG13771, CG14717,
CG14777, CG14778, CG14881, CG15283, CG15343, CG1628, CG1635, CG1638, CG1662, CG17141, CG17715, CG17734, CG1774, CG17928, CG2059, CG2100, CG2616, CG2854, CG30108, CG30109, CG30412, CG3092, CG31007, CG31122, CG31126,
CG31244, CG31473, CG31759, CG32026, CG32262, CG32263, CG32454, CG33331, CG3337, CG34117, CG3483, CG3719, CG41128, CG4186, CG4230, CG4278, CG4553, CG4860, CG4884, CG4995, CG5646, CG5757, CG5906, CG5946, CG6345,
CG7387, CG7755, CG7772, CG7848, CG7943, CG8067, CG8298, CG8520, CG8665, CG9410, CG9863, CG9921, Chchd2, CLS, Coa8, Coq3, Coq4, Coq6, Cox10, COX7CL, CPT2, Cyt-c1L, Dbp21E2, Dhfr, dnk,
DPCoAC, FeCH, fig, Fpgs1, Fpgs2, Fum2, Fum3, Fum4, Gpo3, GstZ1, GstZ2, HIPP1, Ide, l(3)87Df, Ldh, Mccc1, Mccc2, Men, Men-b, Menl-1, Menl-2, mIF2, mino, mt:ND6, Mthfs,
Mul1, ND-18, ND-MLRQ, Nipsnap, Pdss2, Pgam5-2, pkaap, plh, Rab32, Rfk, Sardh, SCaMC, SdhAL, sgll, Shmt, Sod2, Spag1, Su(P), Surf1, Tmlh, Tpc1, Tpc2, Ts, Tyler, UK114,
Uqcc1, waw, whd

Genes annotated directly: located in, IEA (86):
Ant2 blp BNIP3 CG11815 CG12464 CG13126 CG13284 CG13850 CG1409 CG14483 CG17300 CG3107 CG31809 CG34150 CG42372 CG42381 CG44242 CG4743 CG6665 CG7950 CG8043 CG8728 CG9240 CG9393 Cisd2
cocoon CysRS dgt1 dj Fen1 Grx5 ifc JTBR l(2)10685 Lkb1 loopin-1 Marf Mic26-27 mRpL1 mRpL16 mRpL30 mRpL38 mRpL4 mRpL40 mRpL42 mRpL43 mRpL44 mRpL46 mRpL47 mRpL50
mRpL53 mRpL54 mRpS18A mRpS18B mRpS2 mRpS29 mRpS30 mRpS31 mRpS5 ND-24L ND-51 ND-51L1 ND-ASHI ND-B12 ND-B16.6 ND-B18 ND-B22 ND-MNLL Pdzd8 Pif1 S-Lap1 S-Lap2 S-Lap3 S-Lap4 S-Lap5
S-Lap7 S-Lap8 S1P Scox ScpX SdhC SdhD spoon TBPH tko ValRS

Genes annotated directly: is active in, IBA | located in, ISS; IEA (31):
- beg (bad egg)
- CG11562 (uncharacterized protein)
- CG1750 (uncharacterized protein)
- CG17726 (uncharacterized protein)
- CG17896 (uncharacterized protein)
- CG18528 (uncharacterized protein)
- CG30022 (uncharacterized protein)
- CG30100 (uncharacterized protein)
- CG3999 (uncharacterized protein)
- CG6984 (uncharacterized protein)
- CG8778 (uncharacterized protein)
- Fdx1 (Ferredoxin 1)
- Fdx2 (Ferredoxin 2)
- GatB (Glutamyl-tRNA amidotransferase, subunit B)
- GatC (Glutamyl-tRNA amidotransferase, subunit C)
- Lipt2 (Lipoyl(octanoyl) transferase 2)
- MagR (Magnetic receptor)
- mEFTs (mitochondrial translation elongation factor Ts)
- Mrm2 (Mitochondrial rRNA methyltransferase 2)
- mRpL24 (mitochondrial ribosomal protein L24)
- mRpL33 (mitochondrial ribosomal protein L33)
- mRpL39 (mitochondrial ribosomal protein L39)
- mRpS10 (mitochondrial ribosomal protein S10)
- Nadk2 (NAD kinase 2, mitochondrial)
- Nfs1 (Nfs1 cysteine desulfurase)
- Nmdmc (NAD-dependent methylenetetrahydrofolate dehydrogenase)
- PGS1 (Phosphatidylglycerophosphate synthase 1)
- ppl (pumpless)
- SCOT (Succinyl-CoA:3-ketoacid CoA transferase)
- Ssadh (Succinic semialdehyde dehydrogenase)
- T3dh (Type III alcohol dehydrogenase)

Genes annotated directly: is active in, ISS (8):
- bel (belle)
- Hmgs (HMG Coenzyme A synthase)
- CG6000 (uncharacterized protein)
- UQCR-6.4 (Ubiquinol-cytochrome c reductase 6.4 kDa subunit)
- Gtpx (Glutathione peroxidase homolog with thioredoxin peroxidase activity)
- CG13458 (uncharacterized protein)
- CG8128 (uncharacterized protein)
- Apt1 (Acyl-protein thioesterase 1)

Genes annotated directly: located in, ISS; IEA (34):
- mtd (mustard)
- mRpL32 (mitochondrial ribosomal protein L32)
- Nthl1 (Nth-like DNA glycosylase 1)
- mRpL27 (mitochondrial ribosomal protein L27)
- mRpL51 (mitochondrial ribosomal protein L51)
- CG7611 (uncharacterized protein)
- mRpL41 (mitochondrial ribosomal protein L41)
- mRpS26 (mitochondrial ribosomal protein S26)
- CG12107 (uncharacterized protein)
- mRpS7 (mitochondrial ribosomal protein S7)
- mRpL9 (mitochondrial ribosomal protein L9)
- mRpL49 (mitochondrial ribosomal protein L49)
- mRpL22 (mitochondrial ribosomal protein L22)
- Adck1 (aarF domain containing kinase 1)
- CG14100 (uncharacterized protein)
- c12.2 (c12.2)
- CG31810 (uncharacterized protein)
- mRpL23 (mitochondrial ribosomal protein L23)
- mRpL19 (mitochondrial ribosomal protein L19)
- mRpL52 (mitochondrial ribosomal protein L52)
- CG11679 (uncharacterized protein)
- mRpL34 (mitochondrial ribosomal protein L34)
- CG31643 (uncharacterized protein)
- Wwox (WW domain containing oxidoreductase)
- mRpL11 (mitochondrial ribosomal protein L11)
- CG7791 (uncharacterized protein)
- Coq9 (Coenzyme Q9)
- mRpS6 (mitochondrial ribosomal protein S6)
- Tango2 (Transport and Golgi organization 2)
- LKRSDH (Lysine ketoglutarate reductase/saccharopine dehydrogenase)
- mRpL36 (mitochondrial ribosomal protein L36)
- mRpL10 (mitochondrial ribosomal protein L10)
- mRpS16 (mitochondrial ribosomal protein S16)
- mRpL28 (mitochondrial ribosomal protein L28)

Genes annotated directly: is active in, IBA | located in, IEA (45):
- AIF (Apoptosis inducing factor)
- CG10340 (uncharacterized protein)
- CG11241 (uncharacterized protein)
- CG13623 (uncharacterized protein)
- CG17996 (uncharacterized protein)
- CG3021 (uncharacterized protein)
- CG31278 (uncharacterized protein)
- CG31373 (uncharacterized protein)
- CG32500 (uncharacterized protein)
- CG32857 (uncharacterized protein)
- CG33502 (uncharacterized protein)
- CG34423 (uncharacterized protein)
- CG42375 (uncharacterized protein)
- CG42376 (uncharacterized protein)
- CG42380 (uncharacterized protein)
- CG4882 (uncharacterized protein)
- CG5805 (uncharacterized protein)
- CG6415 (uncharacterized protein)
- CG6638 (uncharacterized protein)
- CG9166 (uncharacterized protein)
- CG9920 (uncharacterized protein)
- CRIF (CR6-interacting factor)
- Hsdl2 (Hydroxysteroid dehydrogenase like 2)
- l(2)k14505 (lethal (2) k14505)
- mAcon2 (Mitochondrial aconitase 2)
- Mpv17 (Mitochondrial inner membrane protein MPV17)
- mRpL14 (mitochondrial ribosomal protein L14)
- mRpL18 (mitochondrial ribosomal protein L18)
- mRpL35 (mitochondrial ribosomal protein L35)
- mRpL37 (mitochondrial ribosomal protein L37)
- mRpL45 (mitochondrial ribosomal protein L45)
- mRpS23 (mitochondrial ribosomal protein S23)
- mRpS33 (mitochondrial ribosomal protein S33)
- mst (misato)
- mt:CoIII (mitochondrial Cytochrome c oxidase subunit III)
- ND-39 (NADH dehydrogenase (ubiquinone) 39 kDa subunit)
- P5CS (Delta[1]-pyrroline-5-carboxylate synthase)
- Pisd (Phosphatidylserine decarboxylase)
- qless (qless)
- Scsalpha2 (Succinyl-coenzyme A synthetase alpha subunit 2)
- Sdhaf3 (Succinate dehydrogenase assembly factor 3)
- Sqor (Sulfide quinone oxidoreductase)
- Stoml2 (Stomatin like 2)
- Tcs4 (Threonyl-carbamoyl synthesis 4)
- Trxr1 (Thioredoxin reductase 1)

Genes annotated directly: is active in, ISS; IBA (10):
- Gk1 (Glycerol kinase 1)
- Gk2 (Glycerol kinase 2)
- CG12379 (uncharacterized protein)
- CG8206 (uncharacterized protein)
- CG6094 (uncharacterized protein)
- Bcat (Branched chain amino acid transaminase)
- CG12091 (uncharacterized protein)
- CG8517 (uncharacterized protein)
- Dbct (Dihydrolipoamide branched chain transacylase E2)
- CG5339 (uncharacterized protein)

Genes annotated directly: located in, IEA; ISS (5):
CG34229, mRpS24, mRpS25, mRpS34, mRRF2

Genes annotated directly: is active in, IBA | located in, IEA; ISS (5):
- CG12895 (uncharacterized protein)
- CG13551 (uncharacterized protein)
- CG14757 (uncharacterized protein)
- osi (orsai)
- Cchl (Cytochrome c heme lyase)

Shown not to apply (3):
- Gs2 (Glutamine synthetase 2): is active in, IDA PMID:1969491
- Cat (Catalase): is active in, IDA PMID:11185567
- CG43321 (uncharacterized protein): located in, ISM

Complexes and other annotated entities (10):
- Mitochondrial isocitrate dehydrogenase complex (NAD+): located in, NAS PMID:28104670
- Mitochondrial respiratory chain complex III: located in, IEA
- Mitochondrial 2-oxoglutarate dehydrogenase complex, CG33791 variant: located in, NAS PMID:37272588
- Mitochondrial respiratory chain complex I: located in, IEA
- Mitochondrial ribonuclease P complex: located in, NAS PMID:27131785
- Mitochondrial pyruvate dehydrogenase complex, Pdha2 variant: located in, NAS PMID:38741935
- Mitochondrial 2-oxoglutarate dehydrogenase complex,CG1544 variant: located in, NAS PMID:37272588
- Mitochondrial 2-oxoglutarate dehydrogenase complex, ODGH variant: located in, NAS PMID:37272588
- Mitochondrial pyruvate dehydrogenase complex, Pdha1 variant: located in, NAS PMID:38741935
- Mitochondrial respiratory chain complex III, testis-specific variant: located in, IEA

GO term: mitochondrion
A semiautonomous, self replicating organelle that occurs in varying numbers, shapes, and sizes in the cytoplasm of virtually all eukaryotic cells. It is notably the site of tissue respiration.
Identifier: GO:0005739
Synonyms: mitochondria
Parent terms: is a intracellular membrane-bounded organelle; part of cytoplasm
Child terms with annotated genes: mitochondrial envelope (518); mitochondrial matrix (358); mitochondrial protein-containing complex (185)
